cellular response to glycine
Rattus norvegicus, Gene Ontology annotations

Any process that results in a change in state or activity of a cell (in terms of movement, secretion, enzyme production, gene expression, etc.) as a result of a glycine stimulus.

Identifier: GO:1905430
Synonyms: cellular response to aminoacetic acid; cellular response to aminoethanoic acid; cellular response to Gly; cellular response to glycin
Parent terms: is a cellular response to amino acid stimulus; is a cellular response to nitrogen compound; is a cellular response to oxygen-containing compound; is a response to glycine
Aspect: biological process
Evidence codes: IDA direct assay; IEA electronic annotation; IEP expression pattern; IMP mutant phenotype

Genes annotated directly (12):
- Myo5b (myosin Vb): involved in, IEP PMID:18984164
- Grin2a (glutamate ionotropic receptor NMDA type subunit 2A): involved in, IEP PMID:23678131
- Fyn (FYN proto-oncogene, Src family tyrosine kinase): involved in, IMP PMID:17526495
- Grin1 (glutamate ionotropic receptor NMDA type subunit 1): involved in, IEP PMID:23678131
- Grip1 (glutamate receptor interacting protein 1): involved in, IEP PMID:22915106; IEP PMID:32948689
- Pick1 (protein interacting with PRKCA 1): involved in, IEP PMID:22915106
- Gria3 (glutamate ionotropic receptor AMPA type subunit 3): involved in, IEP PMID:22915106; IEP PMID:32948689; IEA
- Grin3b (glutamate ionotropic receptor NMDA type subunit 3B): involved in, IDA PMID:11823786
- Agap2 (ArfGAP with GTPase domain, ankyrin repeat and PH domain 2): involved in, IDA PMID:21847098
- Bcl2l2 (Bcl2-like 2): involved in, IEP PMID:11090983
- Gria1 (glutamate ionotropic receptor AMPA type subunit 1): involved in, IEP PMID:22915106; IEP PMID:32948689; IEA
- Gria2 (glutamate ionotropic receptor AMPA type subunit 2): involved in, IDA PMID:21847098; IEP PMID:22915106; IEP PMID:32948689; IEA
